Organism: Homo sapiens
Source: miEAA, miRPathDB KEGG mature

microRNAs (100):
- hsa-miR-101-3p
- hsa-miR-1231
- hsa-miR-125a-5p
- hsa-miR-125b-5p
- hsa-miR-126-3p
- hsa-miR-1268a
- hsa-miR-1268b
- hsa-miR-132-3p
- hsa-miR-133b
- hsa-miR-135a-3p
- hsa-miR-138-5p
- hsa-miR-142-5p
- hsa-miR-143-3p
- hsa-miR-145-5p
- hsa-miR-146a-5p
- hsa-miR-146b-5p
- hsa-miR-15a-5p
- hsa-miR-15b-5p
- hsa-miR-181a-5p
- hsa-miR-184
- hsa-miR-188-5p
- hsa-miR-193a-3p
- hsa-miR-195-5p
- hsa-miR-196b-3p
- hsa-miR-196b-5p
- hsa-miR-199a-5p
- hsa-miR-19a-3p
- hsa-miR-200b-3p
- hsa-miR-200c-3p
- hsa-miR-203a-3p
- hsa-miR-203a-5p
- hsa-miR-2054
- hsa-miR-21-5p
- hsa-miR-214-3p
- hsa-miR-22-3p
- hsa-miR-223-3p
- hsa-miR-224-5p
- hsa-miR-27a-3p
- hsa-miR-2861
- hsa-miR-29a-3p
- hsa-miR-29b-3p
- hsa-miR-30a-3p
- hsa-miR-30d-3p
- hsa-miR-30e-3p
- hsa-miR-3134
- hsa-miR-3162-3p
- hsa-miR-34a-5p
- hsa-miR-34c-5p
- hsa-miR-370-3p
- hsa-miR-378a-3p
- hsa-miR-378b
- hsa-miR-378d
- hsa-miR-378e
- hsa-miR-378f
- hsa-miR-378h
- hsa-miR-378i
- hsa-miR-422a
- hsa-miR-424-5p
- hsa-miR-425-5p
- hsa-miR-4285
- hsa-miR-429
- hsa-miR-433-3p
- hsa-miR-449a
- hsa-miR-450a-2-3p
- hsa-miR-451a
- hsa-miR-4524a-5p
- hsa-miR-4524b-5p
- hsa-miR-4645-3p
- hsa-miR-487b-3p
- hsa-miR-494-3p
- hsa-miR-497-5p
- hsa-miR-503-5p
- hsa-miR-5089-3p
- hsa-miR-518a-3p
- hsa-miR-518b
- hsa-miR-518c-3p
- hsa-miR-518d-3p
- hsa-miR-518f-3p
- hsa-miR-5572
- hsa-miR-5587-3p
- hsa-miR-5590-3p
- hsa-miR-5692b
- hsa-miR-5692c
- hsa-miR-574-3p
- hsa-miR-585-3p
- hsa-miR-6074
- hsa-miR-625-3p
- hsa-miR-633
- hsa-miR-642b-5p
- hsa-miR-6503-3p
- hsa-miR-668-3p
- hsa-miR-6810-5p
- hsa-miR-6838-5p
- hsa-miR-6857-5p
- hsa-miR-7-5p
- hsa-miR-708-3p
- hsa-miR-708-5p
- hsa-miR-887-3p
- hsa-miR-892b
- hsa-miR-9-3p

microRNA set: MAPK signaling pathway
